# homozygous hemoglobin O Arab disease

Organism: Homo sapiens
Source: GenCC gene-disease validity submissions

Genes (1):
- HBB (hemoglobin subunit beta): supportive (autosomal recessive, Orphanet) PMID:23192960 PMID:37554704

Identifier: MONDO:0979355
